abdominal 5 lateral pentascolopidial chordotonal organ lch5
Drosophila melanogaster, FlyBase phenotype annotations (phenotypic class, or the anatomical structure affected)

Any abdominal lateral pentascolopidial chordotonal organ lch5 (FBbt:00002831) that is part of some abdominal segment 5 (FBbt:00000026).

Identifier: FBbt:00002836
Parent terms: is a abdominal lateral pentascolopidial chordotonal organ lch5; part of larval abdominal segment 5

Genes whose perturbation gives this phenotype (18):
- abd-A (abdominal A): abd-A<M1> PMID:1353440
- aos (argos): aos<hs.PSa> PMID:8608867; aos<257> PMID:8608867
- ato (atonal): ato<1> PMID:8917575
- btd (buttonhead): btd<XG> PMID:8892232; btd<XA> PMID:8892232; btd<XO> PMID:8892232
- drk (downstream of receptor kinase): drk<unspecified> PMID:9056779
- Egfr (Epidermal growth factor receptor): Egfr<f6> PMID:9056779
- gcm (glial cells missing): gcm<ΔP1> PMID:7553843
- hth (homothorax): hth<dtl-H321> PMID:8060613; hth<dtl-J186> PMID:8060613
- insc (inscuteable): insc<3> PMID:7615665
- lola (longitudinals lacking): lola<2B13> PMID:8050351; lola<5D2> PMID:8050351
- Nrg (Neuroglian): Nrg<l10> (heat sensitive) PMID:9058324
- pnt (pointed): pnt<07825Δ78> PMID:9056779
- Ras85D (Ras oncogene at 85D): Ras85D<e2F> PMID:9056779
- rho (rhomboid): rho<6> PMID:9056779; rho<6> PMID:8608867; rho<hs.PSt> PMID:9056779
- rib (ribbon): rib<1> PMID:9286684
- Sos (Son of sevenless): Sos<unspecified> PMID:9056779
- spi (spitz): spi<unspecified> PMID:9056779
- vvl (ventral veins lacking): vvl<H76> PMID:8060613; vvl<M638> PMID:8060613; vvl<H599> PMID:8060613
